# NF-kappaB binding

Organism: Dictyostelium discoideum
Source: Gene Ontology annotations
Aspect: molecular function
Evidence codes: IBA biological aspect of ancestor

Binding to NF-kappaB, a transcription factor for eukaryotic RNA polymerase II promoters.

Genes annotated directly (3):
- commd8 (COMM domain-containing protein 8): enables, IBA
- commd7 (COMM domain-containing protein 7): enables, IBA
- commd6 (COMM domain-containing protein 6): enables, IBA

Identifier: GO:0051059
Parent terms: is a RNA polymerase II-specific DNA-binding transcription factor binding
